Organism: Homo sapiens
Source: DisGeNET, all sources
Class: Sign or Symptom

Score 0.3 or more (4):
RNASEH2B, ABCD1, TECPR2, PCYT2

Score 0.1 to 0.3 (47):
PSEN1 SPAST KIF1A PLP1 SPG7 FA2H SPG11 POLG TTC19 IFIH1 MTRFR ADAR EDNRB EPHB1 GBA1 GJA1 GNAO1 IDUA MAG ALDH18A1 SDHA SDHB SDHD SOX10 AAAS
AIMP1 PEX16 ATP6AP2 SLC25A15 RNASEH2A AFG3L2 WDR45 TREX1 SPART SAMHD1 SPG21 MTPAP SLC30A10 GJC2 OPA3 COASY C19orf12 RNASEH2C MICOS13 KY CCDC88C SDHAF1

Score below 0.1, mostly text-mined (24):
- PRNP (prion protein (Kanno blood group))
- REEP1 (receptor accessory protein 1)
- DDHD1 (DDHD domain containing 1)
- APP (amyloid beta precursor protein)
- CAPN1 (calpain 1)
- GLRA1 (glycine receptor alpha 1)
- HSPD1 (heat shock protein family D (Hsp60) member 1)
- KIF5A (kinesin family member 5A)
- MECP2 (methyl-CpG binding protein 2)
- ATXN3 (ataxin 3)
- POMC (proopiomelanocortin)
- RNF6 (ring finger protein 6)
- MFN2 (mitofusin 2)
- TSHZ1 (teashirt zinc finger homeobox 1)
- KIF1C (kinesin family member 1C)
- DDHD2 (DDHD domain containing 2)
- ZFYVE26 (zinc finger FYVE-type containing 26)
- DSTYK (dual serine/threonine and tyrosine protein kinase)
- BSCL2 (BSCL2 lipid droplet biogenesis associated, seipin)
- VPS53 (VPS53 subunit of GARP complex)
- GBA2 (glucosylceramidase beta 2)
- WNK1 (WNK lysine deficient protein kinase 1)
- SFXN1 (sideroflexin 1)
- VPS37A (VPS37A subunit of ESCRT-I)

Disease: Paraparesis, Spastic
UMLS: C0037771
